ganglioside biosynthetic process
Canis lupus familiaris, Gene Ontology annotations

The chemical reactions and pathways resulting in the formation of gangliosides that begins with the synthesis of a tetrasaccharide core Gal-beta-1,3-GalNAc-beta-1,4-Gal-beta-1,4-Glc-ceramide. This core can be further elongated with the sequential addition of various carbohydrate units including the addition of one or more sialic acid residues.

Identifier: GO:0001574
Synonyms: ganglio-series glycosphingolipid biosynthesis; ganglioside anabolism; ganglioside biosynthesis; ganglioside formation; ganglioside synthesis
Parent terms: is a ganglioside metabolic process; is a glycosphingolipid biosynthetic process; is a ceramide biosynthetic process
Aspect: biological process
Evidence codes: IBA biological aspect of ancestor; IEA electronic annotation

Genes annotated directly: involved in, IEA (8):
B4GALT5, ST3GAL2, ST8SIA3, ST8SIA4, ST3GAL1, ST8SIA2, ST8SIA6, B3GALT4

Genes annotated directly: involved in, IBA; IEA (5):
- ST6GALNAC5 (ST6 N-acetylgalactosaminide alpha-2,6-sialyltransferase 5)
- ST6GALNAC3 (ST6 N-acetylgalactosaminide alpha-2,6-sialyltransferase 3)
- B4GALNT1 (beta-1,4-N-acetyl-galactosaminyltransferase 1)
- ST6GALNAC6 (ST6 N-acetylgalactosaminide alpha-2,6-sialyltransferase 6)
- ST6GALNAC4 (ST6 N-acetylgalactosaminide alpha-2,6-sialyltransferase 4)
